Organism: Mus musculus
Source: Alliance of Genome Resources curated wild-type expression (part 1 of 4)
Aspect: anatomical structure
Further genes annotated only to more specific terms: 650

Genes expressed here (2054):
- Lrrc4b: (TS17, RNA in situ) PMID:18848646
- BC031181: (TS19, RNA in situ) PMID:16602821
- Hes5: (TS15, RNA in situ) PMID:12354787; (TS15, RNA in situ) PMID:24146773; 12 more
- Wnt4: (TS15, RNA in situ) PMID:8275860; (TS17, RNA in situ) PMID:9858722
- Fmo3: (TS19, RNA in situ) PMID:16602821
- Cflar: (TS19, RNA in situ) PMID:16602821
- Prtg: (TS13, RNA in situ) PMID:16881056
- Cmtm5: (TS19, RNA in situ) PMID:16602821
- Stip1: (TS16, immunohistochemistry) PMID:19760599
- Dhcr24: (TS19, RNA in situ) PMID:16602821
- Ebf2: (TS19, RNA in situ) PMID:16602821; (TS17, RNA in situ) PMID:9211912
- Bmx: (TS19, RNA in situ) PMID:16602821
- 4833439L19Rik: (TS19, RNA in situ) PMID:16602821
- Agpat3: (TS15, RNA in situ) PMID:12466855; (TS17, RNA in situ) PMID:12466854
- Wdr12: (TS19, RNA in situ) PMID:16602821
- Sfswap: (TS19, RNA in situ) PMID:16602821
- Chodl: (TS17, RNA in situ) PMID:12466854
- Caprin1: (TS19, RNA in situ) PMID:16602821
- Cnot1: (TS19, RNA in situ) PMID:16602821
- Eif3h: (TS19, RNA in situ) PMID:16602821
- Ybey: (TS17, RNA in situ) PMID:12466854
- Zic4: (TS19, RNA in situ) PMID:16602821; (TS17, RNA in situ) PMID:15618518
- Trpv1: (TS19, RNA in situ) PMID:16602821
- Cds2: (TS19, RNA in situ) PMID:16602821
- Fam171b: (TS19, RNA in situ) PMID:16602821
- Cdkn1c: (TS19, RNA in situ) PMID:16602821
- Dlx3: (TS19, RNA in situ) PMID:16602821
- Cdh11: (TS18, RNA in situ) PMID:9675053; (TS17, RNA in situ) PMID:7750649; 2 more
- Lama1: (TS19, immunohistochemistry) PMID:17676646; (TS15, immunohistochemistry) PMID:17676646; 1 more
- Atoh1: (TS19, immunohistochemistry) PMID:11944941; (TS15, RNA in situ) PMID:24146773; 9 more
- Elavl4: (TS15, immunohistochemistry) PMID:19433083; (TS17, immunohistochemistry) PMID:19433083; 2 more
- Dtnbp1: (TS19, RNA in situ) PMID:16602821
- Csf1r: (TS19, RNA in situ) PMID:16602821
- Foxo3 (forkhead box O3): (TS19, RNA in situ) PMID:16602821
- Zic1: (TS19, RNA in situ) PMID:16602821
- Zfp385a (zinc finger protein 385A): (TS19, RNA in situ) PMID:16602821
- Hdac10: (TS19, RNA in situ) PMID:16602821
- Mrpl39 (mitochondrial ribosomal protein L39): (TS17, RNA in situ) PMID:12466854
- Pou6f1: (TS19, RNA in situ) PMID:16602821
- Stmn2: (TS18, RNA in situ) PMID:12210140
- Ercc4: (TS19, RNA in situ) PMID:16602821
- Bbs1: (TS19, RNA in situ) PMID:16602821
- Hes3: (TS17, RNA in situ) PMID:24146773; (TS15, RNA in situ) PMID:18003640; 2 more
- Cst3: (TS19, RNA in situ) PMID:16602821
- Mettl22: (TS19, RNA in situ) PMID:16602821
- Pcdhb22: (TS17, RT-PCR) PMID:18279309
- Lmf1: (TS15, RNA in situ) PMID:25302068
- S1pr4: (TS19, RNA in situ) PMID:16602821
- Robo2: (TS18, RNA in situ) PMID:12210140; (TS19, RNA in situ) PMID:16602821
- Hmgcs1 (3-hydroxy-3-methylglutaryl-Coenzyme A synthase 1): (TS19, RNA in situ) PMID:24146773; (TS17, RNA in situ) PMID:24146773
- Hoxb1: (TS16, RNA in situ) PMID:15618518; (TS17, RNA in situ) PMID:15618518; 9 more
- Rnd3 (Rho family GTPase 3): (TS19, RNA in situ) PMID:16602821
- Creb3l4: (TS19, RNA in situ) PMID:16602821
- Nova1: (TS19, RNA in situ) PMID:16602821
- Cdc6: (TS19, RNA in situ) PMID:16602821
- Foxd1 (forkhead box D1): (TS19, RNA in situ) PMID:16602821
- Axl (AXL receptor tyrosine kinase): (TS19, RNA in situ) PMID:16602821
- Aspm (abnormal spindle microtubule assembly): (TS19, RNA in situ) PMID:16602821
- Foxk1: (TS19, RNA in situ) PMID:16602821
- Hmgn1: (TS17, RNA in situ) PMID:12466854
- Vps72 (vacuolar protein sorting 72): (TS19, RNA in situ) PMID:16602821
- Ncoa6: (TS19, RNA in situ) PMID:16602821
- Vps26c: (TS17, RNA in situ) PMID:12466854
- Fgfrl1: (TS19, RNA in situ) PMID:16602821
- Ercc5: (TS19, RNA in situ) PMID:16602821
- Clstn1 (calsyntenin 1): (TS19, RNA in situ) PMID:16602821
- Vamp2: (TS19, RNA in situ) PMID:16602821
- Kif1b: (TS19, RNA in situ) PMID:16602821; (TS17, RNA in situ) PMID:19026994
- Arf6: (TS19, RNA in situ) PMID:16602821
- Stau2: (TS19, RNA in situ) PMID:16602821
- Scaf4: (TS17, RNA in situ) PMID:12466854
- Akt1: (TS19, RNA in situ) PMID:16602821
- Pcnt: (TS17, RNA in situ) PMID:12466854
- Lrrn2: (TS17, RNA in situ) PMID:18848646
- Ccl5: (TS19, RNA in situ) PMID:16602821
- Spata2: (TS19, RNA in situ) PMID:16602821
- Tgif1: (TS17, RNA in situ) PMID:29391420; (TS15, RNA in situ) PMID:29391420
- Npr3: (TS19, RNA in situ) PMID:16602821
- Map3k7cl: (TS17, RNA in situ) PMID:12466854
- Nf2: (TS15, RNA in situ) PMID:16894610
- Efna5 (ephrin A5): (TS19, RNA in situ) PMID:25710467; (TS19, RNA in situ) PMID:16602821
- Mast2: (TS19, RNA in situ) PMID:16602821
- Mbd1: (TS19, RNA in situ) PMID:16602821
- Insig2: (TS19, RNA in situ) PMID:16602821
- Grin1: (TS19, RNA in situ) PMID:16602821
- Psmb1: (TS19, RNA in situ) PMID:16602821
- Xcr1: (TS19, RNA in situ) PMID:16602821
- Per2: (TS19, RNA in situ) PMID:16602821
- Nr2f6: (TS19, RNA in situ) PMID:16602821
- Hmga2: (TS15, RNA in situ) PMID:9824208
- Abr: (TS19, RNA in situ) PMID:16602821
- Chrnb2: (TS19, RNA in situ) PMID:16602821
- Snhg1: (TS19, RNA in situ) PMID:16602821
- Lhx2: (TS18, RNA in situ) PMID:15618518; (TS17, immunohistochemistry) PMID:36395107; 6 more
- Htr1d: (TS19, RNA in situ) PMID:16602821
- Mrpl58: (TS19, RNA in situ) PMID:16602821
- Kit: (TS15, RNA in situ) PMID:1699718; (TS17, RNA in situ) PMID:8806824; 1 more
- Pold3: (TS19, RNA in situ) PMID:16602821
- Ackr1: (TS19, RNA in situ) PMID:16602821
- Ccr6: (TS19, RNA in situ) PMID:16602821
- Smad1: (TS17, RNA in situ) PMID:9566949; (TS19, RNA in situ) PMID:22609550
- Ntf3: (TS19, RNA in situ) PMID:8764654
- Efnb3: (TS13, RNA in situ) PMID:8808709; (TS19, RNA in situ) PMID:16602821
- Fam222b: (TS19, RNA in situ) PMID:16602821
- Gap43: (TS15, immunohistochemistry) PMID:12106019; (TS17, RNA in situ) PMID:12106019; 4 more
- Dnajb1: (TS19, RNA in situ) PMID:16602821
- Nkx2-2: (TS17, immunohistochemistry) PMID:19258013; (TS17, immunohistochemistry) PMID:34486668; 18 more
- Kera: (TS19, RNA in situ) PMID:16602821
- Dok4: (TS19, RNA in situ) PMID:16602821
- Atg3: (TS19, RNA in situ) PMID:16602821
- Scrt1: (TS19, RNA in situ) PMID:16602821; (TS17, RNA in situ) PMID:16773660
- Efna4: (TS19, RNA in situ) PMID:16602821
- Grin3b: (TS19, RNA in situ) PMID:16602821
- Sema7a: (TS19, RNA in situ) PMID:16602821
- Rorb: (TS19, RNA in situ) PMID:16602821
- Hcrt: (TS19, RNA in situ) PMID:16602821
- Trpm2: (TS17, RNA in situ) PMID:12466854
- Pdpn: (TS19, RNA in situ) PMID:16602821
- Wif1: (TS18, RNA in situ) PMID:18586116
- Thap6: (TS19, RNA in situ) PMID:16602821
- Entpd4: (TS19, RNA in situ) PMID:16602821
- Dut (deoxyuridine triphosphatase): (TS19, RNA in situ) PMID:16602821
- Pphln1: (TS19, immunohistochemistry) PMID:19621438; (TS19, knock-in reporter) PMID:19621438
- Gal: (TS19, RNA in situ) PMID:16602821
- Ankfy1: (TS16, RNA in situ) PMID:15618518; (TS19, RNA in situ) PMID:28588446; 1 more
- Sh3gl3: (TS17, RNA in situ) PMID:10816441
- Pafah1b1: (TS19, RNA in situ) PMID:16602821
- Lpar1 (lysophosphatidic acid receptor 1): (TS19, RNA in situ) PMID:16602821
- Nphs1: (TS17, RNA in situ) PMID:19887377
- Cadm1: (TS19, RNA in situ) PMID:16602821
- Bcas2: (TS19, RNA in situ) PMID:16602821
- Alcam: (TS19, RNA in situ) PMID:10906467; (TS17, RNA in situ) PMID:10906467
- Ank1: (TS19, RNA in situ) PMID:16602821
- Gp1bb (glycoprotein Ib, beta polypeptide): (TS19, RNA in situ) PMID:16602821
- Dedd (death effector domain-containing): (TS19, RNA in situ) PMID:16602821
- Dvl3: (TS17, RNA in situ) PMID:8922524
- Tff1: (TS17, RNA in situ) PMID:12466854
- Irak4: (TS19, RNA in situ) PMID:16602821
- Eif2b4: (TS19, RNA in situ) PMID:16602821
- Bcl10: (TS19, RNA in situ) PMID:16602821
- Stra6: (TS19, RNA in situ) PMID:16602821
- Hemk2: (TS17, RNA in situ) PMID:12466854
- Pax2: (TS15, RNA in situ) PMID:11133159; (TS15, immunohistochemistry) PMID:9315901; 7 more
- Lrrc14: (TS18, RNA in situ) PMID:19720120
- Ift57: (TS13, RNA in situ) PMID:17027958
- Umad1 (UMAP1-MVP12 associated (UMA) domain containing 1): (TS19, RNA in situ) PMID:16602821
- Hoxa7: (TS17, RNA in situ) PMID:24146773; (TS17, RNA in situ) PMID:19833123; 1 more
- Nrep: (TS19, RNA in situ) PMID:16602821
- Nkd1: (TS19, RNA in situ) PMID:16602821
- Sncb: (TS19, RNA in situ) PMID:16602821
- Adcyap1: (TS19, RNA in situ) PMID:16602821; (TS17, RNA in situ) PMID:9689127
- P2rx5: (TS15, immunohistochemistry) PMID:23271560; (TS19, immunohistochemistry) PMID:23271560
- C130023C23Rik: (TS19, RNA in situ) PMID:16602821
- Eno1: (TS19, RNA in situ) PMID:16602821
- Aimp1: (TS15, RNA in situ) PMID:9770485; (TS19, RNA in situ) PMID:9770485
- Flrt2: (TS19, RNA in situ) PMID:16602821
- Prpf40a: (TS19, RNA in situ) PMID:16602821
- Dok5: (TS19, RNA in situ) PMID:16602821
- Hcfc2: (TS19, RNA in situ) PMID:16602821
- Cdr2: (TS19, RNA in situ) PMID:16602821
- Ccnt1: (TS19, RNA in situ) PMID:16602821
- Etv5: (TS19, RNA in situ) PMID:16602821; (TS15, RNA in situ) PMID:11578874
- Ttc28: (TS19, RNA in situ) PMID:16602821
- Sf1: (TS19, RNA in situ) PMID:16602821
- Fabp5: (TS19, RNA in situ) PMID:16602821
- Dkk1: (TS12, RNA in situ) PMID:9450748
- Emx2: (TS19, RNA in situ) PMID:16602821
- Sirt1: (TS19, RNA in situ) PMID:16602821; (TS17, immunohistochemistry) PMID:14706864; 1 more
- Cdh18: (TS19, RNA in situ) PMID:16602821
- Dock7: (TS19, RNA in situ) PMID:16602821
- Spire2: (TS19, RNA in situ) PMID:20723621
- Plpp3: (TS13, knock-in reporter) PMID:19123136; (TS18, knock-in reporter) PMID:19123136
- Paox: (TS19, RNA in situ) PMID:16602821
- Rundc1: (TS19, RNA in situ) PMID:16602821
- Setd4: (TS17, RNA in situ) PMID:12466854
- Ppp1r11: (TS19, RNA in situ) PMID:16602821
- Tagln3: (TS19, RNA in situ) PMID:16602821
- Cdh1: (TS19, RNA in situ) PMID:16602821
- Vangl2: (TS15, RNA in situ) PMID:11709546
- Ciita: (TS19, RNA in situ) PMID:16602821
- Csnk2b: (TS17, immunohistochemistry) PMID:8184654; (TS17, RNA in situ) PMID:8184654
- Eps8: (TS19, RNA in situ) PMID:16602821
- Dnmt1: (TS19, RNA in situ) PMID:16602821
- Mir124a-1: (TS19, RNA in situ) PMID:17403776
- Mtor: (TS19, RNA in situ) PMID:16602821
- Dysf: (TS15, immunohistochemistry) PMID:26884322
- Trpv4: (TS19, RNA in situ) PMID:16602821
- Gpr85: (TS17, RNA in situ) PMID:15018813
- Hey1: (TS17, RNA in situ) PMID:24146773; (TS15, RNA in situ) PMID:24146773; 1 more
- Hdac6: (TS19, RNA in situ) PMID:16602821
- Epha2: (TS19, RNA in situ) PMID:16602821
- Cnmd: (TS19, RNA in situ) PMID:16602821
- Atp1b1: (TS19, RNA in situ) PMID:16602821
- Ensa (endosulfine alpha): (TS19, RNA in situ) PMID:16602821
- E2f1: (TS17, RNA in situ) PMID:9376316; (TS19, RNA in situ) PMID:15618518; 2 more
- Bmp4: (TS19, RNA in situ) PMID:16602821
- Tm9sf4: (TS19, RNA in situ) PMID:16602821
- Cspg5: (TS19, RNA in situ) PMID:16602821
- Mm2pr: (TS19, RNA in situ) PMID:16602821
- Grin2a: (TS19, RNA in situ) PMID:16602821
- Cisd2 (CDGSH iron sulfur domain 2): (TS19, RNA in situ) PMID:16602821
- Ntn4: (TS19, RNA in situ) PMID:16602821; (TS19, RNA in situ) PMID:10940631
- Dmtf1: (TS19, RNA in situ) PMID:16602821
- Psen1: (TS19, RNA in situ) PMID:16602821
- Pnkd (paroxysmal nonkinesiogenic dyskinesia): (TS19, RNA in situ) PMID:16602821
- Ptpn12: (TS16, RNA in situ) PMID:17070019
- Prps1: (TS19, RNA in situ) PMID:16602821
- S1pr1 (sphingosine-1-phosphate receptor 1): (TS19, RNA in situ) PMID:16602821
- Nts: (TS19, RNA in situ) PMID:16602821
- Mir124a-3: (TS19, RNA in situ) PMID:17403776
- Fzd9 (frizzled class receptor 9): (TS19, RNA in situ) PMID:10198163; (TS17, RNA in situ) PMID:10198163
- Rtn2: (TS17, RNA in situ) PMID:15618518; (TS19, RNA in situ) PMID:16602821
- Dok1: (TS19, RNA in situ) PMID:16602821
- C2cd2 (C2 calcium-dependent domain containing 2): (TS17, RNA in situ) PMID:12466854
- Aco2: (TS19, RNA in situ) PMID:16602821
- Gstm2: (TS19, RNA in situ) PMID:16602821
- Rbm39 (RNA binding motif protein 39): (TS19, RNA in situ) PMID:16602821
- Barx1: (TS17, RNA in situ) PMID:9122247
- Lrig2: (TS17, RNA in situ) PMID:18848646; (TS19, RNA in situ) PMID:16602821
- Bcl11a: (TS17, RNA in situ) PMID:15618518; (TS18, RNA in situ) PMID:15618518
- Grm5: (TS19, RNA in situ) PMID:16602821
- Eef1b2: (TS19, RNA in situ) PMID:16602821
- Ralgapb (Ral GTPase activating protein, beta subunit (non-catalytic)): (TS19, RNA in situ) PMID:16602821
- Foxn4: (TS17, RNA in situ) PMID:15618518; (TS19, RNA in situ) PMID:16602821; 1 more
- Hoxb5: (TS15, RNA in situ) PMID:24146773; (TS15, RNA in situ) PMID:8555112; 5 more
- Ap3d1 (adaptor-related protein complex 3, delta 1 subunit): (TS19, RNA in situ) PMID:16602821
- Nr2f1: (TS17, RNA in situ) PMID:8183930; (TS17, immunohistochemistry) PMID:19160499; 1 more
- Slc43a3: (TS19, RNA in situ) PMID:16602821
- Nos1: (TS19, RNA in situ) PMID:16602821
- A330009N23Rik: (TS19, RNA in situ) PMID:16602821
- Epb41: (TS19, RNA in situ) PMID:16602821
- Msx3: (TS14, RNA in situ) PMID:8861099; (TS15, RNA in situ) PMID:8861099; 5 more
- Txn1: (TS17, immunohistochemistry) PMID:25975898; (TS19, immunohistochemistry) PMID:25975898
- Dhrs3: (TS19, RNA in situ) PMID:16602821
- Cdk6: (TS19, RNA in situ) PMID:16602821
- Slx9: (TS17, RNA in situ) PMID:12466854
- Usp16: (TS17, RNA in situ) PMID:12466854
- Kcnj15 (potassium inwardly-rectifying channel, subfamily J, member 15): (TS17, RNA in situ) PMID:12466854
- Snap91: (TS19, RNA in situ) PMID:16602821
- Nrxn3: (TS19, RNA in situ) PMID:7722633; (TS19, RNA in situ) PMID:36395107; 1 more
- Rybp: (TS14, RNA in situ) PMID:10369680
- Erg: (TS17, RNA in situ) PMID:12466854
- Mir370: (TS15, RNA in situ) PMID:23399934; (TS19, RNA in situ) PMID:23399934; 1 more
- Htr5a: (TS19, RNA in situ) PMID:16602821
- Mertk: (TS19, RNA in situ) PMID:16602821
- Lca5: (TS17, RNA in situ) PMID:12466854
- Marcksl1: (TS15, RNA in situ) PMID:8700893; (TS19, RNA in situ) PMID:16602821; 1 more
- D16Ertd472e: (TS17, RNA in situ) PMID:12466854
- Cdon: (TS19, RNA in situ) PMID:10974670; (TS19, RNA in situ) PMID:16602821
- Efna1: (TS19, RNA in situ) PMID:16602821
- Acp2: (TS19, RNA in situ) PMID:16602821
- Arpp21: (TS19, RNA in situ) PMID:16602821
- F2r: (TS19, RNA in situ) PMID:16602821
- Gli3: (TS15, immunohistochemistry) PMID:9655799; (TS15, RNA in situ) PMID:8150204; 8 more
- Ednrb: (TS19, RNA in situ) PMID:16602821
- Sp5: (TS12, RNA in situ) PMID:11071760
- Psen2: (TS19, RNA in situ) PMID:16602821
- Ets2: (TS17, RNA in situ) PMID:12466854
- Osbpl1a: (TS19, RNA in situ) PMID:16602821
- Tfg: (TS18, RNA in situ) PMID:10092511
- Hoxa3: (TS17, RNA in situ) PMID:15618518; (TS17, RNA in situ) PMID:2444477; 3 more
- Runx1: (TS17, RNA in situ) PMID:12466854
- Slc1a1: (TS19, RNA in situ) PMID:16602821
- Myt1l (myelin transcription factor 1-like): (TS15, RNA in situ) PMID:24214099; (TS19, RNA in situ) PMID:16602821
- Etv6: (TS19, RNA in situ) PMID:16602821
- Lck: (TS17, immunohistochemistry)
- Rims4: (TS19, RNA in situ) PMID:16602821
- Sall1: (TS17, RNA in situ) PMID:11231076
- Sin3a: (TS19, RNA in situ) PMID:16602821
- Lhx4: (TS17, RNA in situ) PMID:15618518; (TS15, immunohistochemistry) PMID:9865699
- Mir124a-2: (TS19, RNA in situ) PMID:17403776
- Meis1 (Meis homeobox 1): (TS19, RNA in situ) PMID:18691704; (TS19, RNA in situ) PMID:16602821; 5 more
- Dlg1: (TS19, RNA in situ) PMID:16602821
- Gatd3a: (TS17, RNA in situ) PMID:12466854
- Tmem132a: (TS17, RNA in situ) PMID:35690356
- Capg: (TS19, RNA in situ) PMID:16602821
- Elmo3: (TS19, RNA in situ) PMID:16602821
- Nop2: (TS19, RNA in situ) PMID:24146773
- Nova2: (TS19, RNA in situ) PMID:16602821
- Chrm4 (cholinergic receptor, muscarinic 4): (TS19, RNA in situ) PMID:16602821
- Rbfox1: (TS19, RNA in situ) PMID:21346316
- Git1: (TS19, immunohistochemistry) PMID:37172092; (TS17, immunohistochemistry) PMID:37172092
- Boc: (TS19, RNA in situ) PMID:16602821
- Crebzf: (TS19, RNA in situ) PMID:16602821
- Exosc6: (TS19, RNA in situ) PMID:16602821
- Pik3cg: (TS19, RT-PCR) PMID:18367611
- Abi1: (TS19, immunohistochemistry) PMID:39640588
- Crk: (TS19, RNA in situ) PMID:16602821
- Efna3: (TS19, RNA in situ) PMID:16602821; (TS19, RNA in situ) PMID:16466970
- Abcb1a: (TS19, RNA in situ) PMID:16602821
- Gclc: (TS16, RNA in situ) PMID:11933164; (TS16, immunohistochemistry) PMID:11933164
- Bok: (TS19, RNA in situ) PMID:16602821
- Nsfl1c: (TS19, RNA in situ) PMID:16602821
- Brwd1: (TS17, RNA in situ) PMID:12466854
- Osm: (TS19, RNA in situ) PMID:9462516
- Metrnl: (TS19, RNA in situ) PMID:16602821
- Arhgap39: (TS17, RNA in situ) PMID:19026994
- Rarg: (TS17, RNA in situ) PMID:9415428
- Cxcl9: (TS19, RNA in situ) PMID:16602821
- Chchd3: (TS19, RNA in situ) PMID:16602821
- Serpinh1 (serine (or cysteine) peptidase inhibitor, clade H, member 1): (TS19, RNA in situ) PMID:16602821
- Trib2: (TS19, RNA in situ) PMID:16602821
- Pak1: (TS19, RNA in situ) PMID:16602821
- Ywhaz: (TS19, RNA in situ) PMID:16602821
- Nkx3-2: (TS19, RNA in situ) PMID:16602821
- Htr1a: (TS19, RNA in situ) PMID:16602821
- Mapt: (TS16, immunohistochemistry) PMID:19760599
- Mpc1: (TS19, RNA in situ) PMID:16602821
- Leng8: (TS19, RNA in situ) PMID:16602821
- Erc2: (TS19, RNA in situ) PMID:16602821
- Met: (TS17, RNA in situ) PMID:8982163; (TS18, RNA in situ) PMID:12948444; 3 more
- Efnb1: (TS19, RNA in situ) PMID:16602821; (TS17, RNA in situ) PMID:7649373; 1 more
- Cxadr (coxsackie virus and adenovirus receptor): (TS17, RNA in situ) PMID:12466854
- Adra1b: (TS19, RNA in situ) PMID:16602821
- Nrxn1: (TS17, RNA in situ) PMID:7722633; (TS19, RNA in situ) PMID:7722633; 1 more
- Ptch2: (TS19, RNA in situ) PMID:16602821
- Gata2: (TS17, RNA in situ) PMID:10357893; (TS19, knock-in reporter) PMID:16461905; 1 more
- Farp1: (TS19, RNA in situ) PMID:16602821
- Cdh4: (TS19, RNA in situ) PMID:16602821
- Pten: (TS19, RNA in situ) PMID:16602821
- Ncam1: (TS15, knock-in reporter) PMID:9482932; (TS17, RNA in situ) PMID:8330525; 11 more
- Tbc1d17: (TS19, RNA in situ) PMID:16602821
- Pdzk1ip1 (PDZK1 interacting protein 1): (TS19, RNA in situ) PMID:16602821
- Fscn1: (TS15, RNA in situ) PMID:15465486; (TS17, RNA in situ) PMID:15465486
- Elavl1: (TS19, RNA in situ) PMID:16602821
- Ank2: (TS19, RNA in situ) PMID:16602821
- Arpc1b: (TS19, RNA in situ) PMID:16602821
- Tox: (TS18, RNA in situ) PMID:15618518; (TS17, RNA in situ) PMID:15618518
- Tshz3: (TS19, RNA in situ) PMID:39420202
- Akt3: (TS19, RNA in situ) PMID:16602821
- Rrp1b: (TS17, RNA in situ) PMID:12466854
- Mycl: (TS17, RNA in situ) PMID:15618518
- Cd86 (CD86 antigen): (TS19, RNA in situ) PMID:16602821
- Cpt2: (TS19, RNA in situ) PMID:16602821
- Acss2: (TS19, RNA in situ) PMID:12049778
- Ntn1: (TS17, knock-in reporter) PMID:28780049; (TS17, knock-in reporter) PMID:8978605; 3 more
- Hdac1: (TS19, RNA in situ) PMID:16602821; (TS16, RNA in situ) PMID:20979029
- Snap25: (TS19, RNA in situ) PMID:16602821
- Chgb: (TS19, RNA in situ) PMID:16602821
- Nr2f2: (TS17, immunohistochemistry) PMID:19160499; (TS16, RNA in situ) PMID:7708064; 2 more
- Ccrl2: (TS19, RNA in situ) PMID:16602821
- Pdlim1: (TS19, RNA in situ) PMID:24146773
- Ifi44: (TS19, RNA in situ) PMID:16602821
- Aldoc: (TS19, RNA in situ) PMID:16602821
- Dppa1: (TS19, RNA in situ) PMID:16602821
- Hoxa9: (TS17, RNA in situ) PMID:24146773; (TS19, RNA in situ) PMID:24146773; 1 more
- Fkbp2: (TS19, RNA in situ) PMID:16602821
- Cdh7: (TS19, RNA in situ) PMID:12948444
- Atp6v0c: (TS19, RNA in situ) PMID:16602821
- Nckap1 (NCK-associated protein 1): (TS19, RNA in situ) PMID:16602821; (TS19, immunohistochemistry) PMID:39640588
- H13: (TS19, RNA in situ) PMID:12972007; (TS17, RNA in situ) PMID:12972007
- Gstm7: (TS19, RNA in situ) PMID:16602821
- L1cam: (TS17, immunohistochemistry) PMID:26586761; (TS19, immunohistochemistry) PMID:18367611
- Ckb: (TS19, RNA in situ) PMID:16602821
- Ghr: (TS19, RNA in situ) PMID:16602821
- Cnr2: (TS19, RNA in situ) PMID:16602821
- Nfs1: (TS19, RNA in situ) PMID:16602821
- Vdac1: (TS19, RNA in situ) PMID:16602821
- Enpp2: (TS19, RNA in situ) PMID:16602821
- Pttg1: (TS19, RNA in situ) PMID:16602821
- Tfpi: (TS19, RNA in situ) PMID:16602821
- Mthfr: (TS19, RNA in situ) PMID:16602821
- Camk2g: (TS19, RNA in situ) PMID:16602821
- Arc: (TS19, RNA in situ) PMID:16602821
- Sox10: (TS19, RNA in situ) PMID:10719889; (TS19, RNA in situ) PMID:9736723; 1 more
- Edf1: (TS19, RNA in situ) PMID:16602821
- Cfh: (TS19, RNA in situ) PMID:16602821
- Dusp6: (TS19, RNA in situ) PMID:16602821
- Camk2d: (TS19, RNA in situ) PMID:16602821
- Cdc73: (TS19, RNA in situ) PMID:16602821
- Foxc2: (TS19, RNA in situ) PMID:16602821
- Pvalb: (TS19, RNA in situ) PMID:16602821
- Mef2c: (TS19, RNA in situ) PMID:16602821
- Ctsk: (TS19, RNA in situ) PMID:16602821
- Htr5b: (TS19, RNA in situ) PMID:16602821
- Gtpbp2: (TS19, RNA in situ) PMID:16602821
- Cimip2c: (TS19, RNA in situ) PMID:16602821
- Gnas: (TS19, RNA in situ) PMID:16602821
- Ercc6l: (TS17, RNA in situ) PMID:15917148
- Zeb1: (TS19, RNA in situ) PMID:16602821; (TS19, knock-in reporter) PMID:16598713
- Lrp12: (TS19, RNA in situ) PMID:16602821
- Ldb1: (TS15, immunohistochemistry) PMID:8876198; (TS19, immunohistochemistry) PMID:26965372; 3 more
- Adcy1 (adenylate cyclase 1): (TS19, RNA in situ) PMID:20692345
- Prdx1: (TS19, immunohistochemistry) PMID:25975898; (TS17, immunohistochemistry) PMID:25975898
- Dock2: (TS19, RNA in situ) PMID:16602821
- Ppp2r5c: (TS19, RNA in situ) PMID:16602821
- Cstb: (TS17, RNA in situ) PMID:12466854
- Nkx6-2: (TS13, knock-in reporter) PMID:16297379
- Sema4b: (TS19, RNA in situ) PMID:16602821
- Tiam1: (TS17, RNA in situ) PMID:12466854
- Ebag9: (TS19, RNA in situ) PMID:16602821
- Pabir2: (TS19, RNA in situ) PMID:16602821
- Gpx3: (TS19, RNA in situ) PMID:21948268; (TS17, RNA in situ) PMID:21948268
- Hoxb2: (TS19, RT-PCR) PMID:24525295
- Hgh1: (TS19, RNA in situ) PMID:16602821
- Hira: (TS19, RNA in situ) PMID:16602821
- Nudt21: (TS19, RNA in situ) PMID:16602821
- Jag2: (TS19, RNA in situ) PMID:16602821
- Crabp2: (TS13, RNA in situ) PMID:1333403; (TS17, RNA in situ) PMID:8563020; 1 more
- Srgap2 (SLIT-ROBO Rho GTPase activating protein 2): (TS19, RNA in situ) PMID:16602821; (TS19, RNA in situ) PMID:19137586
- Sppl3: (TS19, RNA in situ) PMID:16602821
- Sema3e: (TS19, RNA in situ) PMID:12948444
- Metrn: (TS15, RNA in situ) PMID:15085178; (TS17, RNA in situ) PMID:15085178
- Med26 (mediator complex subunit 26): (TS19, RNA in situ) PMID:16602821
- Dap3: (TS19, RNA in situ) PMID:16602821
- Pofut3 (protein O-fucosyltransferase 3): (TS19, RNA in situ) PMID:16602821
- Pip5k1c: (TS17, knock-in reporter) PMID:17609388
- Dmtn: (TS19, RNA in situ) PMID:16602821
- Gabbr1 (gamma-aminobutyric acid type B receptor subunit 1): (TS19, RNA in situ) PMID:16602821
- Doc2g: (TS19, RNA in situ) PMID:16602821
- Gata6: (TS19, RNA in situ) PMID:16602821
- Lamp1: (TS19, immunohistochemistry) PMID:37311584
- Atm: (TS19, RNA in situ) PMID:16602821
- Tctn2: (TS19, RNA in situ) PMID:16602821
- Dusp18: (TS19, RNA in situ) PMID:16602821
- Washc3: (TS19, RNA in situ) PMID:16602821
- Cradd: (TS17, knock-in reporter) PMID:15865046; (TS19, knock-in reporter) PMID:15865046
- Phf24 (PHD finger protein 24): (TS19, RNA in situ) PMID:16602821
- Baiap2: (TS19, RNA in situ) PMID:16602821
- Ccnc: (TS19, RNA in situ) PMID:16602821
- Hgsnat: (TS19, RNA in situ) PMID:16602821
- Gpr37: (TS19, RNA in situ) PMID:16602821
- Ntm: (TS19, RNA in situ) PMID:16602821
- Elmo1: (TS19, RNA in situ) PMID:16602821
- Tlx1: (TS19, knock-in reporter) PMID:7555717; (TS17, RNA in situ) PMID:7908826
- Cdkn1b: (TS19, RNA in situ) PMID:16602821
- Dusp12: (TS19, RNA in situ) PMID:16602821
- Pbx2: (TS19, RNA in situ) PMID:18691704; (TS17, RNA in situ) PMID:18691704
- Arg1: (TS19, RNA in situ) PMID:16602821
- Ncor2: (TS17, RNA in situ) PMID:24146773
- Cbx3: (TS11, knock-in reporter) PMID:17644066
- Hace1 (HECT domain and ankyrin repeat containing, E3 ubiquitin protein ligase 1): (TS19, RNA in situ) PMID:16602821
- Bsg: (TS19, RNA in situ) PMID:9639355; (TS17, RNA in situ) PMID:9639355
- Hunk: (TS17, RNA in situ) PMID:12466854
- Pabpn1: (TS19, RNA in situ) PMID:16602821
- Akap12: (TS19, RNA in situ) PMID:16602821
- Pnoc: (TS19, RNA in situ) PMID:16602821
- Ndn: (TS19, RNA in situ) PMID:24146773
- 1810015C11Rik: (TS19, RNA in situ) PMID:16602821
- Nkx2-1: (TS19, RNA in situ) PMID:16602821
- Nrg1: (TS16, RNA in situ) PMID:9342050
- Rhoj: (TS19, RNA in situ) PMID:16602821
- Akap6: (TS19, RNA in situ) PMID:16602821
- Lpar2: (TS19, RNA in situ) PMID:16602821
- Pclaf: (TS17, RNA in situ) PMID:16815099; (TS19, RNA in situ) PMID:16815099
- Lrig1: (TS17, RNA in situ) PMID:18848646
- Foxm1: (TS19, RNA in situ) PMID:16602821; (TS15, immunohistochemistry) PMID:9865699; 1 more
- Stau1: (TS19, RNA in situ) PMID:16602821
- Casp8: (TS19, RNA in situ) PMID:16602821
- Nrxn2: (TS19, RNA in situ) PMID:7722633; (TS19, RNA in situ) PMID:36395107; 1 more
- Xab2: (TS17, RNA in situ) PMID:19026994
- Myc: (TS19, RNA in situ) PMID:16602821
- Rexo1: (TS19, RNA in situ) PMID:16602821
- Cacna1s: (TS19, RNA in situ) PMID:16602821
- Prmt1: (TS13, knock-in reporter) PMID:10848611
- Snrpe: (TS19, RNA in situ) PMID:16602821
- Tfap2c: (TS19, RNA in situ) PMID:8808408
- Cdc42ep4: (TS19, RNA in situ) PMID:16602821
- Azi2: (TS19, RNA in situ) PMID:16602821
- Nedd8: (TS19, RNA in situ) PMID:16602821
- Cd247: (TS19, RNA in situ) PMID:16602821
- Selenop (selenoprotein P): (TS17, RNA in situ) PMID:18956332; (TS19, RNA in situ) PMID:18956332; 1 more
- Tmem35a (transmembrane protein 35A): (TS19, RNA in situ) PMID:27170659
- Carm1: (TS19, RNA in situ) PMID:16602821
- Runx1t1: (TS15, RNA in situ) PMID:24146773; (TS17, RNA in situ) PMID:19618476; 2 more
- Cxcr6: (TS19, RNA in situ) PMID:16602821
- Ppp4r1: (TS19, RNA in situ) PMID:16602821
- Cct8: (TS17, RNA in situ) PMID:12466854
- Sorcs2 (sortilin-related VPS10 domain containing receptor 2): (TS19, RNA in situ) PMID:11165493
- Msx1: (TS15, RNA in situ) PMID:24146773; (TS15, RNA in situ) PMID:2565278; 6 more
- Glycam1: (TS19, RNA in situ) PMID:16602821
- Rara: (TS19, RNA in situ) PMID:10842077; (TS17, RNA in situ) PMID:15618518; 3 more
- Gabrr3: (TS19, RNA in situ) PMID:16602821
- Fubp1 (far upstream element (FUSE) binding protein 1): (TS19, RNA in situ) PMID:16602821
- Scpep1: (TS19, RNA in situ) PMID:16602821
- Tmod2 (tropomodulin 2): (TS19, knock-in reporter) PMID:12799133
- Prr12: (TS19, RNA in situ) PMID:16602821
- Suz12: (TS17, RNA in situ) PMID:19026994
- Son: (TS17, RNA in situ) PMID:12466854
- Kcne1: (TS17, RNA in situ) PMID:12466854
- Ftsj3: (TS19, RNA in situ) PMID:16602821
- Jam2: (TS17, RNA in situ) PMID:12466854
- Fmod: (TS19, RNA in situ) PMID:16602821
- Ppfibp1: (TS19, RNA in situ) PMID:16602821
- Slc7a14: (TS19, RNA in situ) PMID:16602821
- Psma6: (TS19, RNA in situ) PMID:16602821
- Chrm1: (TS19, RNA in situ) PMID:16602821
- Pbx1: (TS19, RNA in situ) PMID:18691704; (TS17, RNA in situ) PMID:18691704
- Crkl: (TS19, RNA in situ) PMID:16602821
- Hspa12b: (TS19, RNA in situ) PMID:16602821
- Dab2: (TS19, RNA in situ) PMID:16602821
- Epyc: (TS19, RNA in situ) PMID:16602821
- Nup214: (TS17, RNA in situ) PMID:19026994
- Man1a2: (TS19, RNA in situ) PMID:16602821
- Cacng7: (TS19, RNA in situ) PMID:16602821
- Ccl12: (TS19, RNA in situ) PMID:16602821
- Slc2a1: (TS15, RNA in situ) PMID:1289053; (TS17, RNA in situ) PMID:1289053; 1 more
- Grk3: (TS19, RNA in situ) PMID:16602821
- Ly6k: (TS19, RNA in situ) PMID:16602821
- Cdkn2c: (TS19, RNA in situ) PMID:16602821
- Akna: (TS19, RNA in situ) PMID:16602821
- Pcyt1b (phosphate cytidylyltransferase 1, choline, beta isoform): (TS19, RNA in situ) PMID:16602821
- Mir9-2: (TS17, RNA in situ) PMID:16369549
- Chl1: (TS19, RNA in situ) PMID:16602821
- Caln1 (calneuron 1): (TS19, RNA in situ) PMID:16602821
- Ppm1g: (TS17, knock-in reporter) PMID:23723158; (TS15, knock-in reporter) PMID:23723158
- Acvr2a (activin receptor IIA): (TS19, RNA in situ) PMID:16602821
- Foxo1: (TS19, RNA in situ) PMID:16602821
- Prdx3: (TS19, immunohistochemistry) PMID:25975898; (TS17, immunohistochemistry) PMID:25975898
- Ccr7: (TS19, RNA in situ) PMID:16602821
- Morc2a: (TS17, RNA in situ) PMID:19026994
- Adm: (TS17, immunohistochemistry) PMID:9724050; (TS19, immunohistochemistry) PMID:9724050
- Rps27: (TS19, RNA in situ) PMID:16602821
- Herc3: (TS19, RNA in situ) PMID:16602821
- Vps26b: (TS19, RNA in situ) PMID:16190980
- AB041806: (TS19, RNA in situ) PMID:16602821
- Id2: (TS17, RNA in situ) PMID:15618518
- Apc: (TS19, RNA in situ) PMID:16602821
- Epha7: (TS19, RNA in situ) PMID:16602821
- Pf4: (TS19, RNA in situ) PMID:16602821
- Pcp2: (TS19, RNA in situ) PMID:16602821
- Agtpbp1: (TS19, RNA in situ) PMID:16602821
- Grin2b: (TS19, RNA in situ) PMID:16602821
- Dusp14: (TS19, RNA in situ) PMID:16602821
- St8sia4: (TS14, RNA in situ) PMID:9499389; (TS16, RNA in situ) PMID:9499389; 1 more
- Cyfip2: (TS19, RNA in situ) PMID:16602821; (TS19, immunohistochemistry) PMID:39640588
- Cpe: (TS19, RNA in situ) PMID:27709799; (TS19, RNA in situ) PMID:16602821; 1 more
- Nkx6-1: (TS17, RNA in situ) PMID:17026983; (TS19, immunohistochemistry) PMID:15789444; 9 more
- Lrfn5: (TS19, RNA in situ) PMID:16602821; (TS17, RNA in situ) PMID:18848646

Structure: future spinal cord
Identifier: EMAPA:16092
Parent terms: part of neural ectoderm; part of central nervous system
Child terms with annotated genes: future spinal cord neural plate (157); neural tube (1201); caudal neuropore (21); tail future spinal cord (81); future spinal cord vascular element (5)
